autosomal dominant craniodiaphyseal dysplasia
Homo sapiens, Rat Genome Database disease ontology annotations

A craniodiaphyseal dysplasia that has material basis in heterozygous mutation in the SOST gene on chromosome 17q21.

Identifier: DOID:0080807
Synonyms: CDD
Parent terms: is a autosomal dominant disease; is a craniodiaphyseal dysplasia
Evidence codes: EXP inferred from experiment; IAGP association of genotype and phenotype

Genes annotated directly (1):
- SOST (sclerostin): EXP from CTD; IAGP from ClinVar; IAGP from OMIM; 1 more
